Organism: Homo sapiens
Source: DSigDB
Evidence: ChEMBL activity

Targets (4):
- CYP2C19 (cytochrome P450 family 2 subfamily C member 19): AC50 1000.0 nM; Potency 1000.0 nM
- KDM4E (lysine demethylase 4E): Potency 15848.9 nM
- DRD1 (dopamine receptor D1): Potency 5011.9 nM
- CYP2C9 (cytochrome P450 family 2 subfamily C member 9): AC50 6309.57 nM; Potency 6309.6 nM

Compound: A-70108
